# regulation of toll-like receptor 3 signaling pathway (GO:0034139)

Organism: Homo sapiens
Source: miEAA, GO Annotations indirect mature

microRNAs (40):
- hsa-miR-1-3p
- hsa-miR-124-3p
- hsa-miR-148b-3p
- hsa-miR-15a-5p
- hsa-miR-15b-5p
- hsa-miR-16-5p
- hsa-miR-195-5p
- hsa-miR-214-3p
- hsa-miR-219a-5p
- hsa-miR-3150b-3p
- hsa-miR-34a-5p
- hsa-miR-3619-5p
- hsa-miR-3918
- hsa-miR-423-3p
- hsa-miR-424-5p
- hsa-miR-4303
- hsa-miR-4320
- hsa-miR-4433a-5p
- hsa-miR-4445-5p
- hsa-miR-449a
- hsa-miR-4649-3p
- hsa-miR-4689
- hsa-miR-4693-3p
- hsa-miR-4765
- hsa-miR-4782-3p
- hsa-miR-4784
- hsa-miR-497-5p
- hsa-miR-508-3p
- hsa-miR-5586-3p
- hsa-miR-6081
- hsa-miR-6132
- hsa-miR-6510-5p
- hsa-miR-6766-3p
- hsa-miR-6836-5p
- hsa-miR-6838-5p
- hsa-miR-6858-5p
- hsa-miR-6895-5p
- hsa-miR-7162-3p
- hsa-miR-761
- hsa-miR-8062
